endometriosis
Rattus norvegicus, Alliance of Genome Resources disease annotations

A female reproductive system disease characterized by the growth of endometrial tissue outside the uterine body.

Identifier: DOID:289
Synonyms: ENDO1; endometrioma; endometriomas; endometrioses
Parent terms: is a female reproductive system disease
Child terms with annotated genes: endosalpingiosis (1); endometriosis of pelvic peritoneum (1); endometrial cancer (176); endometriosis of uterus (3)
Evidence codes: IDA direct assay; IEA electronic annotation; IEP expression pattern; IMP mutant phenotype

Associated genes (56):
- Ccl11 (C-C motif chemokine ligand 11): marker, IEP PMID:18595729
- Mmp9 (matrix metallopeptidase 9): marker, IEP PMID:20085636
- Ptk2 (protein tyrosine kinase 2): marker via orthology, IEA based on PTK2 (Hsa)
- Kras (KRAS proto-oncogene, GTPase): implicated via orthology, IEA based on Kras (Mmu)
- Sell (selectin L): marker, IEP PMID:17845203
- Ptgs2 (prostaglandin-endoperoxide synthase 2): implicated, IMP PMID:20056215; IDA PMID:23406865
- Ang2 (angiogenin, ribonuclease A family, member 2): marker via orthology, IEA based on ANG (Hsa)
- Ccl2 (C-C motif chemokine ligand 2): marker via orthology, IEA based on CCL2 (Hsa)
- Dnmt1 (DNA methyltransferase 1): marker via orthology, IEA based on DNMT1 (Hsa)
- Nfkbia (NFKB inhibitor alpha): marker, IEP PMID:23954358
- Ang (angiogenin): marker via orthology, IEA based on ANG (Hsa)
- Ebag9 (estrogen receptor binding site associated antigen 9): marker via orthology, IEA based on EBAG9 (Hsa)
- Dnmt3b (DNA methyltransferase 3 beta): marker via orthology, IEA based on DNMT3B (Hsa)
- Birc5 (baculoviral IAP repeat-containing 5): implicated, IMP PMID:18386577
- Csf1 (colony stimulating factor 1): marker via orthology, IEA based on CSF1 (Hsa)
- Bcl2l1 (Bcl2-like 1): implicated, IDA PMID:25937801
- Spink1 (serine peptidase inhibitor, Kazal type 1): marker via orthology, IEA based on SPINK1 (Hsa)
- Ctnnb1 (catenin beta 1): marker via orthology, IEA based on CTNNB1 (Hsa)
- Spink1l (serine peptidase inhibitor, Kazal type 1-like): marker via orthology, IEA based on SPINK1 (Hsa)
- Bcl2 (BCL2, apoptosis regulator): implicated, IDA PMID:25937801; IDA PMID:23406865 | marker via orthology, IEA based on BCL2 (Hsa)
- Vip (vasoactive intestinal peptide): marker via orthology, IEA based on VIP (Hsa)
- Lyn (LYN proto-oncogene, Src family tyrosine kinase): marker, IEP PMID:17845203
- Mmp2 (matrix metallopeptidase 2): marker, IEP PMID:20056200
- Tnfrsf1b (TNF receptor superfamily member 1B): implicated via orthology, IEA based on TNFRSF1B (Hsa)
- Mdk (midkine): marker via orthology, IEA based on MDK (Hsa)
- Cyp19a1 (cytochrome P450, family 19, subfamily a, polypeptide 1): implicated, IMP PMID:23406865 | marker via orthology, IEA based on CYP19A1 (Hsa)
- Ar (androgen receptor): implicated via orthology, IEA based on AR (Hsa)
- Il10 (interleukin 10): implicated, IDA PMID:21665488
- RT1-Db2 (RT1 class II, locus Db2): implicated via orthology, IEA based on HLA-DRB1 (Hsa)
- Ifng (interferon gamma): marker via orthology, IEA based on IFNG (Hsa)
- Ptpn22 (protein tyrosine phosphatase, non-receptor type 22): implicated via orthology, IEA based on PTPN22 (Hsa)
- Pgr (progesterone receptor): implicated via orthology, IEA based on PGR (Hsa) | marker, IEP PMID:21166214
- Ccl5 (C-C motif chemokine ligand 5): marker, IEP PMID:18595729
- Runx1 (RUNX family transcription factor 1): marker, IEP PMID:17845203
- Ptges (prostaglandin E synthase): marker via orthology, IEA based on PTGES (Hsa)
- Cyp1a1 (cytochrome P450, family 1, subfamily a, polypeptide 1): marker via orthology, IEA based on CYP1A1 (Hsa)
- Vegfa (vascular endothelial growth factor A): marker, IEP PMID:20056215
- Tnf (tumor necrosis factor): implicated, IDA PMID:21741153 | marker, IEP PMID:23427178
- Kdr (kinase insert domain receptor): marker, IEP PMID:20056215
- Plk1 (polo-like kinase 1): marker via orthology, IEA based on PLK1 (Hsa)
- Foxp3 (forkhead box P3): marker via orthology, IEA based on FOXP3 (Hsa)
- RT1-Db1 (RT1 class II, locus Db1): implicated via orthology, IEA based on HLA-DRB1 (Hsa)
- Bax (BCL2 associated X, apoptosis regulator): implicated, IDA PMID:23406865
- Dnmt3a (DNA methyltransferase 3 alpha): marker via orthology, IEA based on DNMT3A (Hsa)
- Gc (vitamin D binding protein): marker via orthology, IEA based on GC (Hsa)
- Egr1 (early growth response 1): marker, IEP PMID:23427178
- Ghrh (growth hormone releasing hormone): marker via orthology, IEA based on GHRH (Hsa)
- Fgfr2 (fibroblast growth factor receptor 2): marker via orthology, IEA based on FGFR2 (Hsa)
- Hdac3 (histone deacetylase 3): implicated via orthology, IEA based on Hdac3 (Mmu)
- Ezh2 (enhancer of zeste 2 polycomb repressive complex 2 subunit): implicated, IMP PMID:32651901
- Ccl12 (C-C motif chemokine ligand 12): marker via orthology, IEA based on CCL2 (Hsa)
- Esr1 (estrogen receptor 1): implicated via orthology, IEA based on ESR1 (Hsa)
- Hdac2 (histone deacetylase 2): marker, IEP PMID:20884991
- Serpinf1 (serpin family F member 1): implicated via orthology, IEA based on SERPINF1 (Hsa) | marker, IEP PMID:22975116
- Vav1 (vav guanine nucleotide exchange factor 1): marker, IEP PMID:17845203
- Cd36 (CD36 molecule): marker via orthology, IEA based on CD36 (Hsa)

Further genes annotated to more specific terms (153):
Kiss1, Erbb3, Jun, Apex1, Axin2, Arid1a, Tgfbr3, Igfbp3, Top6bl, Atm, Braf, Hras, Pdcd10, Mcm4, Msh6, Cdc25c, Ncor2, Pdgfrb, Tes, Ncoa1, H19, Pten, Pgm1, Socs2, Fgf1,
Mei1, Rad21, Tsg101, Spag9, Mapk3, Kit, Fgf2, Ccne1, Runx3, Nlrp2, Akt2, Htra2, Egfr, Sparc, Cdh1, Rassf1, Atp7b, Egf, Cd82, Angpt2, Erbb4, Mmp7, Ccnb1, Tesl2, Nkx2-1,
Ugt1a1, Sult1e1, Smad7, Cdkn2a, Cd55, Spp1, Erap1, Gsk3b, Shbg, Pik3r1, Eftud2, Fgf7, Tp53, Wnt4, Afp, Khdc3, Lta, Rnf43, Apc, Smad4, Gpx3, Msh3, Inhba, Chek2, Bet1l,
Mir21, Mre11, Tff1, Wnt5a, Cga, Bmp4, Cd9, Cdk2, Sf3b1, Jup, St14, Pik3cd, Tesl, Bag1, Erbb2, Angpt1, Inha, Tymp, Chi3l1, Ca9, Sult1a1, Mcph1, Mmp8, Ptgs1, Bsg,
Adrb3, Bst2, Irf1, Jak1, Aurkb, Wif1, Daxx, Cdkn1b, Lnpep, Mlh3, Bad, Hrasl1, Rrm2, Cd68, Cyp1a2, Mir152, Eno2, Prkca, Brca2, Pold1, Timp1, Pole, Grb2, Comt, Sfnl1,
Wt1, Smad3, Cdc25b, Timp2, Timp4, Tnfrsf1a, Notch1, Cdkn2b, Pik3cb, Stk11, Smad2, Mlh1, Cdh13, Wnt2, Cd59b, Tesl1, Sfn, Areg, Foxo3, Nos3, Errfi1, Pdgfra, Aurka, Atr, Msh2,
Mapk1, Notch4, Hoxb13
